Organism: Homo sapiens
Source: ChEA3 tissue library, ovary
Content: genes co-expressed with the factor in samples of this tissue

Co-expressed genes (300):
SUMO2P1, ACTL11P, SRRM4, NIPSNAP3B, CA6, CSAG2, RP11-629F19.1, NUFIP1P1, PGBD4P2, RPL36AP48, HSPB2-C11orf52, FAAP24, RP11-737O24.3, RP4-701O16.5, HMGB3P11, RP11-325P15.1, CH17-64J14.4, RGSL1, OR7A3P, RP11-15G8.1, CLNS1AP1, RP11-346I3.2, GEMIN6, RP11-210K20.6, RAB6C,
CLEC1B, IGHV1OR16-2, OR2W5, MISFA, AC005040.3, AKR1B1P2, RPS20P4, CTD-2299E8.1, MAGEE2, RP11-345E19.2, OR4A7P, OR7E35P, RP11-504E21.1, CTD-2593A12.3, HMGB3P22, RP11-560B16.5, ADAM20P3, MAPRE1P1, HNRNPKP1, THAP12P4, MAGEB10, ACTG1P23, RP11-758H6.1, MLECP1, RP11-485B17.10,
SSR1P2, RP11-391J13.1, OR4A43P, HMGB1P17, CTD-2315A10.2, IGHV3-75, RP6-127F18.2, RPSAP68, RP11-465I4.3, RP11-323K10.1, BRD9P1, RPL3L, H3P38, EI24P3, CD300E, GALP, RP11-400G3.3, INCA1, RP11-487I5.4, OR7E26P, MBL3P, TCEAL5, ASS1P5, NECAP1P2, OR4D5,
MTHFD2P7, SPATA4, AP001425.14, SAP18P3, RP11-216N21.1, AL590763.5, DHRS7C, RP11-420O16.2, MTATP6P4, RP11-383G6.4, RP11-153I24.5, RP11-25J3.2, OR56A7P, GSG1, RLIG1, AC005307.3, API5P1, CCKAR, ACTG1P4, RP11-187E13.3, GNG7, RP11-147B8.4, IGKV1D-42, RP11-430G17.1, RP11-1003J3.1,
DDX11L8, TCERG1L, RCBTB2P1, CTC-490E21.13, MIPEPP1, AC074141.3, CNPY1, RP11-546B8.3, CCDC90B, WDR93, HNRNPLP1, HNRNPA1P40, BRCC3P1, CHRM1, RP11-1167A19.6, RP11-440D17.2, RP11-777B9.1, RP11-350G24.2, SLC44A3, AC241377.1, RP11-794C22.2, PROX1, RP11-608O8.2, KCNE4, HNRNPA1P28,
OR3A3, HTR5BP, PEBP4, ZNF766, MTCO3P40, RP11-24B13.2, RP11-497J7.4, UPP2, AC007237.2, BCL7B, RP3-486D24.1, LRRC69, RELCH, HCRTR2, CDKL1, TAS2R39, GPR42, NHLH1, RP11-318K12.1, PRAMEF18, SMIM2, SYNC, RP1-13D10.2, SEPTIN12, GRAMD4P3,
OPRPN, RP11-65N13.6, RP3-406C18.2, CFAP65, FOXN1, KLRK1, RP11-624D20.1, RP11-2I17.1, AKR1B1P7, SPACA5, XRCC6P2, PTPN18, RP11-434C1.6, UGT1A11P, MTRFR, RP11-314N2.2, RP11-231P20.6, SIGLECL1, PSG2, LRRC37A7P, CHRM5, TRAV10, ARHGAP15, SLC25A53, ANKRD62,
CKAP2L, RP11-617J18.1, ARHGAP23P1, NME7, SRRM5, FABP7, RPS4XP14, LY9, KRT16P1, IQUB, SIGLEC9, RPL32P3, KRT18P55, AC073065.3, SUCLA2P2, ADRA2B, RP3-391O22.3, CACNA1D, NBPF22P, INO80C, MYL6P4, MOXD2P, RP11-631M21.7, RP11-296E7.1, PRR20A,
PRR20B, PRR20D, PRR20E, TTLL2, CFL1P1, RUNDC3A, POLR2J2, KCNS2, AL356289.1, ETF1P2, ASB4, RP11-306I1.1, MTCO3P16, GAPDHP24, SLC18A1, TMEM182, FAM149B1P1, DSC2, ZNF662, C12orf60, RP11-192M23.1, RP11-257K9.8, CABP1, RP11-123C21.2, TLCD2,
SVIL2P, TTLL5, MDGA2, PNRC2P1, RP11-277J24.1, DDO, SNX18P7, GSDMA, AKIP1, GABRA3, NAP1L6P, HTN1, ZNF563, FXYD1, LZTFL1, RP11-484L7.1, CICP9, VN1R21P, RP5-961K14.2, CCDC174, AIPL1, RP5-994D16.11, ROPN1B, TMEM191C, SLC10A2,
TMEM105, ARSF, RPP14, EIF4E1B, SCGB3A2, INSYN1, DBIL5P2, OR7E59P, POTEA, MKRN3, RLN3, RPL12P6, FNBP1P1, RP11-32B5.1, GDNF, OR3B1P, AC000367.1, KDELR1, ZNF90, TAS2R31, KRT18P54, ZNF550, ZNF302, SCRG1, PRAMEF1,
CLN3, RP11-4K3__A.3, RP11-334L9.1, SETD6, CDH9, NOX5, GXYLT1P4, RP11-697N18.2, SLAMF7, DMC1, GXYLT1P3, FAM231B, PKD1L3, RP11-20I20.1, TAC1, SNX29P2, RP11-628J14.1, CIBAR1P2, GPM6A, PKDREJ, LRRC49, TRIM22, RPL3P8, ST13P11, KANK3

Transcription factor: ZNF566 (zinc finger protein 566)
